# interdigital region between forelimb digits 3 and 4 mesenchyme

Organism: Mus musculus
Source: Alliance of Genome Resources curated wild-type expression
Aspect: anatomical structure

Genes expressed here (4):
- Galnt9 (polypeptide N-acetylgalactosaminyltransferase 9): (TS23, RNA in situ) PMID:21267068
- Nell2 (NEL-like 2): (TS23, RNA in situ) PMID:21267068
- Sall1 (spalt like transcription factor 1): (TS20, RNA in situ) PMID:11404093
- Sgk1 (serum/glucocorticoid regulated kinase 1): (TS23, RNA in situ) PMID:21267068

Identifier: EMAPA:17453
Parent terms: is a forelimb interdigital region mesenchyme; part of interdigital region between forelimb digits 3 and 4
